# 1,3-DIPHENYLTHIOUREA

Organism: Homo sapiens
Source: DGIdb

Targets (4):
- HSD17B10 (hydroxysteroid 17-beta dehydrogenase 10): DTC
- ALDH1A1 (aldehyde dehydrogenase 1 family member A1): DTC
- JUN (Jun proto-oncogene, AP-1 transcription factor subunit): DTC
- NFE2L2 (NFE2 like bZIP transcription factor 2): DTC
